PMC9528698-NIHMS1835045-supplement-Supp Table 35 1.xlsx-TTN control-Gene TTN
Homo sapiens, Enrichr library Rummagene kinases

Study: PMC9528698
Set type: gene sets mined from supplementary tables of open-access papers
Resource: https://rummagene.com/

Genes (77):
ACACB, ACKR3, ARRDC2, BAIAP2, CCDC17, CCDC68, CCND3, COL25A1, COL8A1, CSDC2, CSRNP1, DDIT4, DOCK5, DSCAML1, EGFR, EPB41L5, ESYT2, F2RL3, FGFR1, FKBP5, FLT1, GRIN2B, HLA-DRB1, HLA-DRB3, HLA-DRB4,
HLA-DRB5, HYAL1, HYAL2, IGSF9B, IP6K2, IRAK3, ITGA10, ITGA5, KCTD16, KLF12, KLF9, LIFR, LPL, ME3, MMP28, MT1X, MT2A, MTUS1, NPPA, NPPB, OTUD7A, PDE2A, PDK4, PELI2, PER1,
PLCXD3, POSTN, PRSS23, PTPRT, RNF115, SCUBE1, SEMA4G, SH3RF3, SLC15A2, SLC25A29, SLC4A7, STC1, SYN3, TACC1, TAMALIN, TCTN1, TIPARP, TMEM178B, TMEM233, TSC22D3, UNC13B, WNK1, WNT9A, ZBTB16, ZBTB8A,
ZDHHC11, ZDHHC11B
